Disease: combined oxidative phosphorylation deficiency 45
Species: Caenorhabditis elegans
Database: Alliance of Genome Resources disease annotations
Description: A combined oxidative phosphorylation deficiency that has material basis in homozygous or compound heterozygous mutation in the MRPL12 gene on chromosome 17q25.3.
Identifier: DOID:0112113
Synonyms: COXPD45; MRPL12-RELATED CONDITION
Parent terms: is a autosomal recessive disease; is a combined oxidative phosphorylation deficiency
Evidence codes: IEA electronic annotation

Associated genes (1):
- mrpl-12 (Mitochondrial Ribosomal Protein, Large): implicated via orthology, IEA based on MRPL12 (Hsa)
